Uridine phosphorylases (UPP)
Drosophila melanogaster, FlyBase gene groups

Identifier: FBgg0001140
Parent terms: subgroup of Pentosyltransferases (PENT)

Members (3):
- CG3788 (uncharacterized protein)
- CG17224 (uncharacterized protein)
- CG6330 (uncharacterized protein)
